Organism: Homo sapiens
Source: Enrichr library Virus-Host PPI P-HIPSTer 2020
Set type: human proteins that interact, or are predicted to interact, with a virus or viral protein
Resource: http://phipster.org/

Genes (9):
PTK2, PTK2B, SFN, YWHAB, YWHAE, YWHAG, YWHAH, YWHAQ, YWHAZ

Gene list: Molluscum contagiosum virus subtype 1 MC042L (gene: MC042L)
